POU4F2 (POU class 4 homeobox 2)
Homo sapiens, DoRothEA

Confidence scale: A (highest, curated) to E (lowest, predicted from motifs or co-expression)

Confidence C, positive mode of regulation (28):
- ARHGAP15 (Rho GTPase activating protein 15)
- BBX (BBX high mobility group box domain containing)
- CCND1 (cyclin D1)
- CHN2 (chimerin 2)
- CNTN5 (contactin 5)
- CTNND2 (catenin delta 2)
- CUBN (cubilin)
- DOCK10 (dedicator of cytokinesis 10)
- DST (dystonin)
- FAM13A (family with sequence similarity 13 member A)
- FOXP2 (forkhead box P2)
- INPP4B (inositol polyphosphate-4-phosphatase type II B)
- ITSN1 (intersectin 1)
- KCNIP4 (potassium voltage-gated channel interacting protein 4)
- MYT1L (myelin transcription factor 1 like)
- NCOA1 (nuclear receptor coactivator 1)
- NEB (nebulin)
- NLGN1 (neuroligin 1)
- PDE4B (phosphodiesterase 4B)
- RABGAP1L (RAB GTPase activating protein 1 like)
- ROBO1 (roundabout guidance receptor 1)
- SORBS2 (sorbin and SH3 domain containing 2)
- SPIDR (scaffold protein involved in DNA repair)
- STARD13 (StAR related lipid transfer domain containing 13)
- SYNE1 (spectrin repeat containing nuclear envelope protein 1)
- ZBTB20 (zinc finger and BTB domain containing 20)
- ZMIZ1 (zinc finger MIZ-type containing 1)
- ZNF385B (zinc finger protein 385B)
